# intracellular zinc ion homeostasis

Organism: Rattus norvegicus
Source: Gene Ontology annotations
Aspect: biological process
Evidence codes: IBA biological aspect of ancestor; IEA electronic annotation; IMP mutant phenotype; ISO sequence orthology; ISS sequence or structural similarity

A homeostatic process involved in the maintenance of a steady state level of zinc ions within a cell.

Genes annotated directly (21):
- Mt2 (metallothionein 2): acts upstream of or within, ISO | involved in, IBA
- Slc30a7 (solute carrier family 30 member 7): involved in, IEA; IBA; ISO
- Slc39a4 (solute carrier family 39 member 4): acts upstream of or within, ISO | involved in, ISS; IEA; ISO
- Mt4 (metallothionein 4): involved in, IBA
- Slc30a5 (solute carrier family 30 member 5): involved in, IEA; IBA; ISO
- Slc30a9 (solute carrier family 30 member 9): involved in, IBA; IEA; ISO
- Mt3 (metallothionein 3): involved in, ISS; IBA; IEA; ISO
- Slc39a8 (solute carrier family 39 member 8): involved in, ISS; IEA; ISO
- Slc30a1 (solute carrier family 30 member 1): acts upstream of or within, ISO | involved in, ISS; IBA; IEA; ISO
- Ap3b2 (adaptor related protein complex 3 subunit beta 2): acts upstream of or within, ISO | involved in, IEA
- Slc39a7 (solute carrier family 39 member 7): involved in, ISS; IBA; ISO
- Slc39a13 (solute carrier family 39 member 13): involved in, IBA; ISO
- Slc30a10 (solute carrier family 30, member 10): involved in, IBA; ISO
- Slc1a1 (solute carrier family 1 member 1): acts upstream of or within, ISO | involved in, ISO
- Tmc6 (transmembrane channel like 6): involved in, ISO
- Slc30a2 (solute carrier family 30 member 2): involved in, IMP PMID:20133611
- Slc39a9 (solute carrier family 39, member 9): involved in, ISS; ISO
- Slc30a8 (solute carrier family 30 member 8): involved in, IMP PMID:19479076; IEA; ISO
- Ap3b1 (adaptor related protein complex 3 subunit beta 1): acts upstream of or within, ISO | involved in, IEA
- Mt1a (metallothionein 1a): acts upstream of or within, ISO | involved in, IBA
- Mcoln1 (mucolipin TRP cation channel 1): involved in, ISO

Genes annotated directly: involved in, IEA; ISO (6):
- Atp13a2 (ATPase cation transporting 13A2)
- Slc39a14 (solute carrier family 39 member 14)
- Slc39a6 (solute carrier family 39 member 6)
- Tmc8 (transmembrane channel-like 8)
- Tmem163 (transmembrane protein 163)
- Zng1a (Zn regulated GTPase metalloprotein activator 1A)

Genes annotated directly: acts upstream of or within, ISO (4):
Atp7b Sco1 Slc39a10 Hps1

Shown not to apply (1):
- Slc30a10 : involved in, ISO

Identifier: GO:0006882
Synonyms: cellular zinc ion homeostasis
Parent terms: is a intracellular monoatomic cation homeostasis; is a inorganic ion homeostasis
